Organism: Danio rerio
Source: FishEnrichr library GO Molecular Function 2018
Set type: genes annotated to a Gene Ontology molecular function

Genes (58):
- ch25h (cholesterol 25-hydroxylase)
- ch25hl1
- ch25hl2 (cholesterol 25-hydroxylase like 2)
- cyp11a1.1 (cytochrome P450 family 11 subfamily A member 1, tandem duplicate 1)
- cyp11a1.2 (cytochrome P450 family 11 subfamily A member 1, tandem duplicate 2)
- cyp11c1 (cytochrome P450, family 11, subfamily C, polypeptide 1)
- cyp17a1 (cytochrome P450 family 17 subfamily A member 1)
- cyp17a2 (cytochrome P450, family 17, subfamily A, polypeptide 2)
- cyp1c1 (cytochrome P450, family 1, subfamily C, polypeptide 1)
- cyp1c2 (cytochrome P450, family 1, subfamily C, polypeptide 2)
- cyp1d1 (cytochrome P450, family 1, subfamily D, polypeptide 1)
- cyp2aa1 (cytochrome P450, family 2, subfamily AA, polypeptide 1)
- cyp2aa11 (cytochrome P450, family 2, subfamily AA, polypeptide 11)
- cyp2aa12 (cytochrome P450, family 2, subfamily AA, polypeptide 12)
- cyp2aa2 (y cytochrome P450, family 2, subfamily AA, polypeptide 2)
- cyp2aa3 (cytochrome P450, family 2, subfamily AA, polypeptide 3)
- cyp2aa4 (cytochrome P450, family 2, subfamily AA, polypeptide 4)
- cyp2aa7 (cytochrome P450, family 2, subfamily AA, polypeptide 7)
- cyp2aa8 (cytochrome P450, family 2, subfamily AA, polypeptide 8)
- cyp2aa9 (cytochrome P450, family 2, subfamily AA, polypeptide 9)
- cyp2ad2 (cytochrome P450, family 2, subfamily AD, polypeptide 2)
- cyp2ad3 (cytochrome P450, family 2, subfamily AD, polypeptide 3)
- cyp2ad6 (cytochrome P450, family 2, subfamily AD, polypeptide 6)
- cyp2ae1 (cytochrome P450, family 2, subfamily AE, polypeptide 1)
- cyp2j20 (cytochrome P450, family 2, subfamily J, polypeptide 20)
- cyp2k16 (cytochrome P450, family 2, subfamily K, polypeptide16)
- cyp2k17 (cytochrome P450, family 2, subfamily K, polypeptide17)
- cyp2k18 (cytochrome P450, family 2, subfamily K, polypeptide 18)
- cyp2k19 (cytochrome P450, family 2, subfamily k, polypeptide 19)
- cyp2k20 (cytochrome P450, family 2, subfamily k, polypeptide 20)
- cyp2k21 (cytochrome P450, family 2, subfamily k, polypeptide 21)
- cyp2k22 (cytochrome P450, family 2, subfamily K, polypeptide 22)
- cyp2k31 (cytochrome P450, family 2, subfamily k, polypeptide 31)
- cyp2k6 (cytochrome P450, family 2, subfamily K, polypeptide 6)
- cyp2k8 (cytochrome P450, family 2, subfamily K, polypeptide 8)
- cyp2n13 (cytochrome P450, family 2, subfamily N, polypeptide 13)
- cyp2p10 (cytochrome P450, family 2, subfamily P, polypeptide 10)
- cyp2p6 (cytochrome P450, family 2, subfamily P, polypeptide 6)
- cyp2p7 (cytochrome P450, family 2, subfamily P, polypeptide 7)
- cyp2p8 (cytochrome P450, family 2, subfamily P, polypeptide 8)
- cyp2p9 (cytochrome P450, family 2, subfamily P, polypeptide 9)
- cyp2r1 (cytochrome P450 family 2 subfamily R member 1)
- cyp2u1 (cytochrome P450 family 2 subfamily U member 1)
- cyp2v1 (cytochrome P450, family 2, subfamily V, polypeptide 1)
- cyp2x10
- cyp2x12 (cytochrome P450, family 2, subfamily X, polypeptide 12)
- cyp2x6 (cytochrome P450, family 2, subfamily X, polypeptide 6)
- cyp2x7 (cytochrome P450, family 2, subfamily X, polypeptide 7)
- cyp2x8 (cytochrome P450, family 2, subfamily X, polypeptide 8)
- cyp2x9 (cytochrome P450, family 2, subfamily X, polypeptide 9)
- cyp2y3 (cytochrome P450, family 2, subfamily Y, polypeptide 3)
- cyp39a1 (cytochrome P450 family 39 subfamily A member 1)
- cyp7a1 (cytochrome P450 family 7 subfamily A member 1)
- cyp7b1 (cytochrome P450 family 7 subfamily B member 1)
- cyp8b1.1 (cytochrome P450 family 8 subfamily B member 1, tandem duplicate 1)
- cyp8b1.2 (cytochrome P450 family 8 subfamily B member 1, tandem duplicate 2)
- cyp8b1.3 (cytochrome P450 family 8 subfamily B member 1, tandem duplicate 3)
- si:zfos-411a11

Gene set: steroid hydroxylase activity (GO:0008395)
